STK4 (Homo sapiens): relations recorded in MSigDB transcription factor motif sets

STK4 has its expression controlled by ELK1; ETS1; ETS2; GABPA; GABPB1; GABPB2; MAF; SP1; SPZ1; STAT6.